synaptobrevin 2-SNAP-25-syntaxin-1a-complexin I complex
Homo sapiens, Gene Ontology annotations

A SNARE complex that contains synaptobrevin 2 (VAMP2), SNAP-25, syntaxin 1a, and complexin I (or orthologs thereof).

Identifier: GO:0070032
Parent terms: is a SNARE complex
Aspect: cellular component
Evidence codes: IBA biological aspect of ancestor; IEA electronic annotation; ISS sequence or structural similarity

Genes annotated directly (4):
- STX1A (syntaxin 1A): part of, IEA
- VAMP2 (vesicle associated membrane protein 2): part of, ISS
- CPLX1 (complexin 1): part of, IEA
- SNAP25 (synaptosome associated protein 25): part of, IBA; IEA
